muscle tissue development
Gallus gallus, Gene Ontology annotations

The progression of muscle tissue over time, from its initial formation to its mature state. Muscle tissue is a contractile tissue made up of actin and myosin fibers.

Identifier: GO:0060537
Parent terms: is a tissue development; is a animal gross anatomical part developmental process
Child terms with annotated genes: striated muscle tissue development (103); smooth muscle tissue development (11)
Aspect: biological process
Evidence codes: IBA biological aspect of ancestor; IEA electronic annotation

Genes annotated directly (3):
- CSRP3 (cysteine and glycine rich protein 3): involved in, IBA
- CSRP1 (cysteine and glycine rich protein 1): involved in, IBA
- POGLUT1 (protein O-glucosyltransferase 1): involved in, IEA

Further genes annotated to more specific terms (109):
- DLL4 (delta like canonical Notch ligand 4)
- SMO (smoothened, frizzled class receptor)
- BMPR1A (bone morphogenetic protein receptor type 1A)
- NPR2 (natriuretic peptide receptor 2)
- NRAP (nebulin-related anchoring protein)
- SVIL (supervillin)
- S1PR1 (sphingosine-1-phosphate receptor 1)
- LEMD2 (LEM domain containing 2)
- DMD (dystrophin)
- AMBRA1 (autophagy and beclin 1 regulator 1)
- SELENON (selenoprotein N)
- PGM5 (phosphoglucomutase 5)
- DSG2 (desmoglein 2)
- PRICKLE1 (prickle planar cell polarity protein 1)
- MYLK (myosin light chain kinase)
- NDUFV2 (NADH:ubiquinone oxidoreductase core subunit V2)
- SGCZ (sarcoglycan zeta)
- NOTCH1 (notch 1)
- MYH11 (myosin, heavy chain 11, smooth muscle)
- MYLK2 (myosin light chain kinase 2)
- MYBPC3 (myosin binding protein C3)
- ALPK3 (alpha kinase 3)
- SIX5 (SIX homeobox 5)
- MYF6 (myogenic factor 6)
- MYORG (myogenesis regulating glycosidase)
- BMP10 (bone morphogenetic protein 10)
- MAML1 (mastermind like transcriptional coactivator 1)
- MYOCD (myocardin)
- STRA6 (stimulated by retinoic acid 6)
- MED1 (mediator complex subunit 1)
- LRP2 (LDL receptor related protein 2)
- BMP4 (bone morphogenetic protein 4)
- CHRNA1 (cholinergic receptor nicotinic alpha 1 subunit)
- MUSTN1 (musculoskeletal, embryonic nuclear protein 1)
- BMP7 (bone morphogenetic protein 7)
- OSR1 (odd-skipped related transciption factor 1)
- MYOZ2 (myozenin 2)
- CNTNAP1 (contactin associated protein 1)
- KLHL40 (kelch like family member 40)
- MSTN (myostatin)
- VPS54 (VPS54 subunit of GARP complex)
- ALPK2 (alpha kinase 2)
- DSP (desmoplakin)
- SEMA3C (semaphorin 3C)
- TCAP (titin-cap)
- ATVR1 (serine/threonine-protein kinase receptor)
- MYL3 (myosin, light chain 3, alkali; ventricular, skeletal, slow)
- TGFB2 (transforming growth factor beta 2)
- GREM1 (gremlin 1, DAN family BMP antagonist)
- PROX1 (prospero homeobox 1)
- CCNT2 (cyclin T2)
- FHOD3 (formin homology 2 domain containing 3)
- MYOG (myogenin)
- MEGF10 (multiple EGF like domains 10)
- MYOZ1 (myozenin 1)
- MYF5 (myogenic factor 5)
- OBSCN (obscurin, cytoskeletal calmodulin and titin-interacting RhoGEF)
- CFLAR (CASP8 and FADD like apoptosis regulator)
- ISL1 (ISL LIM homeobox 1)
- NEB (nebulin)
- NEBL (nebulette)
- MYBPHL (myosin binding protein H like)
- NKX2-5 (NK2 homeobox 5)
- ASB2 (ankyrin repeat and SOCS box containing 2)
- ANKRD1 (ankyrin repeat domain 1)
- TBX3 (T-box transcription factor 3)
- A0A8V0ZUU8
- PDGFRB (platelet derived growth factor receptor beta)
- MYLK3 (myosin light chain kinase 3)
- PTCH1 (patched 1)
- TBX5 (T-box 5)
- FHL2 (four and a half LIM domains 2)
- ACTA1 (actin alpha 1, skeletal muscle)
- MYL2 (myosin, light chain 2, regulatory, cardiac, slow)
- MYORGL (myogenesis regulating glycosidase like)
- NOG (noggin)
- BMP2 (bone morphogenetic protein 2)
- CHRND (cholinergic receptor nicotinic delta subunit)
- ACTN2 (actinin alpha 2)
- GATA6 (GATA binding protein 6)
- ZIC3 (Zic family member 3)
- TBX20 (T-box 20)
- MYH7 (myosin, heavy chain 7, cardiac muscle, beta)
- TNNT2 (troponin T2, cardiac type)
- TBX18 (T-box transcription factor 18)
- HAND1 (heart and neural crest derivatives expressed 1)
- NRG1 (neuregulin 1)
- P29616
- SIK1 (salt inducible kinase 1)
- FOXP2 (forkhead box P2)
- BMP5 (bone morphogenetic protein 5)
- POU4F1 (POU class 4 homeobox 1)
- PAX7 (paired box 7)
- RBPJ (recombination signal binding protein for immunoglobulin kappa J region)
- ACTN1 (actinin, alpha 1)
- BBS5 (Bardet-Biedl syndrome 5)
- ITGA8 (integrin subunit alpha 8)
- TCF21 (transcription factor 21)
- LMOD3 (leiomodin 3)
- SHH (sonic hedgehog)
- PKP2 (plakophilin 2)
- MSC (musculin)
- MYLPF (myosin light chain, phosphorylatable, fast skeletal muscle)
- A0A8V1A7R6
- DLL1 (delta like canonical Notch ligand 1)
- ZFPM2 (zinc finger protein, FOG family member 2)
- ZFPM1 (zinc finger protein, FOG family member 1)
- MYOD1 (myogenic differentiation 1)
- BVES (blood vessel epicardial substance)
